Intratubular Malignant Germ Cells
Homo sapiens, Harmonizome dataset DisGeNET Gene-Disease Associations

Link: https://www.disgenet.org/browser/0/1/0/C1266157
Set type: disease
Association: gene-disease associations curated from genetic association studies
Measurement: genetic association by data aggregation from genome-wide association and other genetic association studies

Genes (14):
AR, KLF4, MDM2, KIT, TSPY1, CISH, TSPY10, TP53, CYP2B6, CCDC6, NR5A1, POU5F1, TSPY3, SLC22A3
